Organism: Caenorhabditis elegans
Source: TransmiR v3, ChIP-seq

Level 1: binding at a predicted promoter (2):
cel-mir-249, cel-mir-239a

Transcription factor: coh-1 (Rad21/Rec8-like protein C-terminal eukaryotic domain-containing protein;Rad21_Rec8 domain-containing protein)
